Phenotype: abnormal zygomatic bone morphology
Species: Mus musculus
Database: Mouse Genome Informatics, Mammalian Phenotype annotations of single-gene genotypes
Description: any structural anomaly of the quadrilateral bone that forms the prominence of the cheek
Identifier: MP:0005270
Synonyms: abnormal cheek bone morphology; abnormal jugal bone morphology; abnormal malar bone morphology; abnormal yoke bone morphology
Parent terms: is a abnormal viscerocranium morphology
Child terms with annotated genes: absent zygomatic bone (4); small zygomatic bone (8)

Genes whose perturbation gives this phenotype (31):
- Fgfr3 (fibroblast growth factor receptor 3): Fgfr3<tm1.1Aomw>/Fgfr3<tm1.1Aomw> PMID:19086028; Fgfr3<tm1.1Aomw>/Fgfr3<+> PMID:19086028
- Sik3 (SIK family kinase 3): Sik3<tm1a(EUCOMM)Hmgu>/Sik3<tm1a(EUCOMM)Hmgu>
- Fbxw15 (F-box and WD-40 domain protein 15): Fbxw15<em1(IMPC)Ccpcz>/Fbxw15<em1(IMPC)Ccpcz>
- Dlx6 (distal-less homeobox 6): Dlx5/Dlx6<tm1Levi>/Dlx5/Dlx6<tm1Levi> PMID:12434331
- Colec10 (collectin sub-family member 10): Colec10<em2(IMPC)Tcp>/Colec10<em2(IMPC)Tcp>
- Far (first arch): Far/Far PMID:7440954
- Spred1 (sprouty protein with EVH-1 domain 1, related sequence): Spred1<em1(IMPC)Ccpcz>/Spred1<em1(IMPC)Ccpcz>
- Tnfsf11 (tumor necrosis factor (ligand) superfamily, member 11): Tnfsf11<gum>/Tnfsf11<gum> PMID:26234751
- Zic3 (zinc finger protein of the cerebellum 3): Zic3<tm1Jwb>/Zic3<tm1Jwb> PMID:17127413; Zic3<tm1Jwb>/Y PMID:17127413
- Idua (iduronidase, alpha-L): Idua<tm1.1Kmke>/Idua<tm1.1Kmke> PMID:19751987
- Lrrk1 (leucine-rich repeat kinase 1): Lrrk1<tm1b(KOMP)Wtsi>/Lrrk1<tm1b(KOMP)Wtsi>
- Ids (iduronate 2-sulfatase): Ids<tm1Muen>/Y PMID:17876721
- Hbs1l (Hbs1-like (S. cerevisiae)): Hbs1l<tm1a(KOMP)Wtsi>/Hbs1l<tm1a(KOMP)Wtsi> PMID:30707697
- Runx2 (runt related transcription factor 2): Runx2<em1(IMPC)Rbrc>/Runx2<+>
- Duoxa2 (dual oxidase maturation factor 2): Duoxa2<tm1b(KOMP)Wtsi>/Duoxa2<tm1b(KOMP)Wtsi>
- Zmpste24 (zinc metallopeptidase, STE24): Zmpste24<tm1Sgy>/Zmpste24<tm1Sgy> PMID:15608054
- Amelx (amelogenin, X-linked): Amelx<em1(IMPC)Ccpcz>/Y
- Dlx5 (distal-less homeobox 5): Dlx5/Dlx6<tm1Levi>/Dlx5/Dlx6<tm1Levi> PMID:12434331
- Twist1 (twist basic helix-loop-helix transcription factor 1): Twist1<em1(IMPC)Rbrc>/Twist1<+>
- Xrcc5 (X-ray repair complementing 5): Xrcc5<em1(IMPC)Ccpcz>/Xrcc5<em1(IMPC)Ccpcz>
- Gmpr (guanosine monophosphate reductase): Gmpr<em1(IMPC)Bay>/Gmpr<em1(IMPC)Bay>
- Foxi3 (forkhead box I3): Foxi3<em1Ybz>/Foxi3<em1Ybz> PMID:37041148
- Chuk (conserved helix-loop-helix ubiquitous kinase): Chuk<tm1Mka>/Chuk<tm1Mka> PMID:10195896
- Eya1 (EYA transcriptional coactivator and phosphatase 1): Eya1<tm1Rilm>/Eya1<tm1Rilm> PMID:10471511
- Ltbp3 (latent transforming growth factor beta binding protein 3): Ltbp3<em1(IMPC)Ccpcz>/Ltbp3<em1(IMPC)Ccpcz>
- Kat14 (lysine acetyltransferase 14): Kat14<tm1a(KOMP)Wtsi>/Kat14<tm1a(KOMP)Wtsi> PMID:24652767
- Ttc28 (tetratricopeptide repeat domain 28): Ttc28<tm1b(EUCOMM)Hmgu>/Ttc28<tm1b(EUCOMM)Hmgu>
- Dlx2 (distal-less homeobox 2): Dlx2<tm1Jlr>/Dlx2<tm1Jlr> PMID:7590232; Dlx2<tm1Jlr>/Dlx2<tm1Jlr> PMID:9187081
- Rspo2 (R-spondin 2): Rspo2<tm1Suda>/Rspo2<tm1Suda> PMID:19233133
- Fbn2 (fibrillin 2): Fbn2<em1(IMPC)Rbrc>/Fbn2<em1(IMPC)Rbrc>
- Ednra (endothelin receptor type A): Ednra<tm1Hku>/Ednra<tm1Hku> PMID:18199583; Ednra<m1Mhda>/Ednra<+> PMID:27671791; Ednra<m1Mhda>/Ednra<m1Mhda> PMID:27671791

Further genes annotated to more specific terms (10):
Tfap2a, Six1, Gata3, Pou3f3, Tmem107, Prrx1, Alx1, Gja1, Hras, Pdgfra
